microRNA set: postsynapse organization
Species: Homo sapiens
Database: miEAA, miRPathDB GO Biological process mature

microRNAs (13):
- hsa-miR-128-3p
- hsa-miR-153-3p
- hsa-miR-185-5p
- hsa-miR-199a-5p
- hsa-miR-223-3p
- hsa-miR-3129-3p
- hsa-miR-3201
- hsa-miR-448
- hsa-miR-451a
- hsa-miR-4791
- hsa-miR-486-5p
- hsa-miR-487a-3p
- hsa-miR-5583-5p
